# Vascular endothelial cells in Cerebrum

Organism: Homo sapiens
Source: Enrichr library Descartes Cell Types and Tissue 2021
Set type: marker genes of a cell type
Resource: https://descartes.brotmanbaty.org/bbi/human-gene-expression-during-development/

Genes (536):
A4GALT, ABCA4, ABCA9, ABCB1, ABCC9, ACE, ACTA2, ACTN4, ACVRL1, ADA, ADCY4, ADGRF5, ADGRL4, ADM, ADORA2A, ADORA2A-AS1, ADORA2B, AFAP1L1, AGRN, AHNAK, ALDH3A1, ALX3, ALX4, ANGPT2, ANGPTL4,
ANPEP, ANXA1, AOC3, APLN, APLNR, APOL3, APOL4, ARAP3, ARF6, ARHGAP29, ARHGAP42, ARHGEF15, ARLN, ASB9, ATP10A, ATP5F1EP2, ATP5MC3, ATP8B1, AVPR1A, BCAM, BGN, BTNL8, BTNL9, C11orf96, C1orf115,
C1orf54, C1QTNF1, C1QTNF12, C20orf202, C2CD4B, C3orf36, C8orf58, CALHM2, CAMTA1-IT1, CARD10, CARMN, CASP12, CAV1, CAV2, CAVIN1, CAVIN3, CBX2, CCDC141, CCDC3, CCDC85B, CCDC86, CCM2L, CCN2, CD109, CD19,
CD248, CD27, CD300LG, CD320, CD34, CD79B, CD93, CDA, CDC42EP1, CDC42EP2, CDC42EP5, CDH5, CDH6, CDK2AP2, CDKN2B, CETP, CFH, CFP, CGNL1, CIMAP1D, CLEC11A, CLEC14A, CLEC1A, CLEC2B, CLEC3B,
CLIC2, CLIC5, CNOT12, COBLL1, COL18A1, COL1A2, COL3A1, COL4A1, COL4A2, COL4A2-AS2, COL6A2, COX4I2, CRIP1, CRIP2, CRIPTO, CRYBB3, CSAG1, CSTB, CTSK, CXCL12, CXXC1P1, CYP51A1P2, CYSLTR2, CYYR1, DACT2,
DCN, DDT, DEGS2, DEPP1, DIPK2B, DKK1, DLC1, DLL4, DNASE1L3, DOCK6, DPEP1, DSP, DUSP6, DYSF, ECSCR, EDN1, EDN3, EDNRA, EEF1A1P5, EFNA1, EHD2, EIF3I, ELK1, EMCN, EML3,
EOGT, EPAS1, EPHA2, ERG, ERVH48-1, ERVMER34-1, ETS1, EVA1B, EXOC3L1, F2RL1, F2RL2, FABP4, FAM110D, FAM124B, FAM162B, FAM43A, FENDRR, FGD5, FGR, FHL3, FILIP1, FLT4, FLVCR2, FMO1, FN1,
FOSL2, FOXC1, FOXC2, FOXF1, FOXF2, FOXL1, FOXL2, FOXO4, FOXQ1, FOXS1, FRK, FRZB, FSTL1, FZD4, FZD6, GATA2, GBP6, GGT5, GIMAP1, GIMAP4, GIMAP6, GIMAP7, GJA5, GJC2, GPER1,
GPIHBP1, GPR4, GPRC5C, GRAP, HBA2, HBB, HEG1, HELZ2, HEYL, HIC1, HIGD1B, HMCN1, HMGB1P39, HMGN1P13, HRCT1, HSPA12B, HSPB1, HSPD1P6, HTR1F, HTRA3, HYAL2, ICAM3, ID1, ID3, IFI27,
IFI6, IFIT3, IFITM1, IFITM3, IGF2, IGFBP1, IGFBP4, IGFBP7, IL10RB-DT, IL17B, INS-IGF2, ISG15, ISM1, ITGA1, ITGA11, ITGA4, ITIH5, ITM2A, ITPR3, JAG2, JAML, JCAD, JPH2, KANK3, KANK4,
KCNE4, KCNJ2, KCNJ8, KDR, KIF26A, KLF10, KLF11, KLF2, KLF4, L1TD1, LAMB2, LAMC1, LAMC3, LAYN, LDLRAD2, LEF1, LEF1-AS1, LGALS1, LIMS2, LINC00312, LINC00607, LINC00636, LINC00840, LINC00877, LMCD1,
LMO2, LMOD3, LRRC32, LRRC55, LSR, LTF, LUM, LURAP1L, LYPD3, MAP3K6, MCAM, MDP1, MECOM, MEDAG, MEGF6, MELTF, MIR126, MIR145, MIR4454, MIXL1, MMP28, MMRN2, MOB2, MOCS1, MPZL2,
MRPL17, MSMP, MSX1, MT1E, MT1F, MT1X, MT2A, MTRNR2L1, MTRNR2L12, MUSTN1, MXRA5, MYD88, MYLK2, MYO10, MYOM2, MYZAP, NAALADL1, NAMPTP1, NHERF2, NHSL2, NIBAN2, NIP7, NKD2, NKX3-2, NODAL,
NOP10, NOS3, NOSTRIN, NOTCH3, NOTCH4, NPIPB3, NPIPB4, NQO1, NRARP, OAS2, OAS3, OCEL1, OCLN, OLFML1, OLFML2A, OR2A1-AS1, OR51E1, OSMR, PALM2AKAP2, PART1, PCBD1, PCDH1, PCDH12, PCDH18, PCOLCE,
PDE6G, PDGFRB, PGF, PHETA2, PHLDA2, PHLDB2, PIM3, PLAC9, PLEK2, PLEKHF1, PLOD1, PLXDC1, PPIC, PPM1H, PRELID1, PRELP, PREX2, PRKCH, PRND, PROCR, PRX, PTGDR2, PTH1R, PTPRB, QPCT,
RASAL2-AS1, RASD2, RASL12, RBP1, RBPMS, RELA, RGCC, RGS3, RGS5, RHBDL2, RHOB, RHOC, RHOD, RIN1, RN7SL69P, RNU6-880P, ROBO4, ROM1, RP1, RPL10AP2, RPL12P4, RPL13P12, RPL41P2, RPL7AP6, RPL7P23P,
RPS14P4, RPS28, RRAGA, RRAS, RTL8B, RUNX3, S100A10, S100A16, S100P, S1PR3, S1PR4, S1PR5, SAMM50, SELE, SEMA3G, SERPING1, SERPINH1, SH2D3C, SHROOM1, SIGIRR, SIK1, SIX1, SLC12A7, SLC14A1, SLC16A1,
SLC16A4, SLC22A10, SLC2A1, SLC30A1, SLC38A11, SLC38A3, SLC39A10, SLC39A8, SLC40A1, SLC51B, SLC52A2, SLC52A3, SLC5A4, SLC5A6, SLC6A12, SLC6A13, SLC7A1, SLC7A5, SLC7A5P2, SLCO1A2, SLCO2A1, SLFN12L, SLFN5, SMAGP, SMIM10,
SNAI2, SNHG18, SNOU13, SNRPB, SOCS1, SOCS3, SOX17, SOX18, SOX7, SP6, SPAAR, SPARC, SPINK8, SPON2, SPTA1, SRARP, SRPX2, ST6GALNAC1, ST6GALNAC4, STAP2, STARD8, STC2, STRA6, SULT1B1, SULT1E1,
SYDE1, SYNE3, SYNM, TAGLN, TBX1, TBX15, TBX18, TBX2, TCEAL9, TCF15, TCF7, TCIM, TDRD1, TEK, TFRC, TGM2, THBD, THSD1, TIE1, TINAGL1, TM4SF1, TM4SF18, TMC4, TMEM141, TMEM176B,
TMEM200B, TMEM204, TMEM37, TMEM45B, TMEM88, TMEM92, TNFAIP1, TNFRSF4, TNFSF15, TNN, TNXB, TRGC1, TRGC2, TTN, TWIST1, UACA, UBL4B, UNC5B, USHBP1, VAMP5, VEGFC, VWA1, VWA2, WASF4P, WDR86-AS1,
WWTR1, WWTR1-IT1, XPNPEP2, XRCC6P5, Y RNA, ZAP70, ZBTB42, ZNF366, ZNF436, ZNF503, ZNF703
